# oxidative stress resistance: decreased (4-nitroquinoline N-oxide)

Organism: Saccharomyces cerevisiae S288C
Source: Saccharomyces Genome Database phenotype annotations

Genes whose perturbation gives this phenotype (2):
- FRM2 (type II nitroreductase): null, classical genetics, stationary phase PMID:19904831; null, classical genetics, reduced growth in the presence of 4-NQO PMID:22687599
- HBN1 (putative nitroreductase): null, classical genetics, stationary phase PMID:19904831

Parent terms: is a oxidative stress resistance: decreased
